P-TEFb complex (GO:0070691)
Homo sapiens, miEAA, GO Annotations indirect mature

microRNAs (149):
- hsa-miR-6827-3p
- hsa-miR-6838-5p
- hsa-miR-1297
- hsa-miR-562
- hsa-miR-649
- hsa-miR-6807-5p
- hsa-miR-377-5p
- hsa-miR-26a-5p
- hsa-miR-4290
- hsa-miR-8060
- hsa-miR-515-5p
- hsa-miR-193b-3p
- hsa-miR-26b-5p
- hsa-miR-5583-3p
- hsa-miR-5694
- hsa-miR-1-3p
- hsa-miR-4421
- hsa-miR-1250-3p
- hsa-miR-1825
- hsa-miR-485-5p
- hsa-miR-4434
- hsa-miR-550b-3p
- hsa-miR-6809-5p
- hsa-miR-6818-5p
- hsa-miR-153-5p
- hsa-miR-3650
- hsa-miR-103a-3p
- hsa-miR-3613-3p
- hsa-miR-6736-3p
- hsa-miR-195-5p
- hsa-miR-6848-3p
- hsa-miR-3925-3p
- hsa-miR-5697
- hsa-miR-4772-3p
- hsa-miR-6867-5p
- hsa-miR-27b-3p
- hsa-miR-362-5p
- hsa-miR-3190-5p
- hsa-miR-4526
- hsa-miR-3622a-3p
- hsa-miR-5000-5p
- hsa-miR-1343-3p
- hsa-miR-6719-3p
- hsa-miR-212-5p
- hsa-miR-2467-5p
- hsa-miR-31-5p
- hsa-miR-3189-3p
- hsa-miR-1281
- hsa-miR-4667-3p
- hsa-miR-1266-3p
- hsa-miR-3611
- hsa-miR-15a-5p
- hsa-miR-92a-3p
- hsa-miR-6800-5p
- hsa-miR-519e-5p
- hsa-miR-5585-5p
- hsa-miR-497-5p
- hsa-miR-3188
- hsa-miR-4469
- hsa-miR-6802-5p
- hsa-miR-7113-3p
- hsa-miR-658
- hsa-miR-6730-3p
- hsa-miR-320e
- hsa-miR-8076
- hsa-miR-500b-5p
- hsa-miR-4691-3p
- hsa-miR-455-3p
- hsa-miR-424-5p
- hsa-miR-6843-3p
- hsa-miR-6756-5p
- hsa-miR-1304-5p
- hsa-miR-3681-3p
- hsa-miR-8080
- hsa-miR-6884-5p
- hsa-miR-3660
- hsa-miR-6778-3p
- hsa-miR-6765-3p
- hsa-miR-6086
- hsa-miR-15b-5p
- hsa-miR-221-5p
- hsa-miR-199b-5p
- hsa-miR-6849-3p
- hsa-miR-6783-3p
- hsa-miR-16-5p
- hsa-miR-195-3p
- hsa-miR-1304-3p
- hsa-miR-4326
- hsa-miR-548s
- hsa-miR-216a-3p
- hsa-miR-199a-5p
- hsa-miR-6748-3p
- hsa-miR-544b
- hsa-miR-4516
- hsa-miR-5699-3p
- hsa-miR-6895-3p
- hsa-miR-4282
- hsa-miR-6514-5p
- hsa-miR-16-2-3p
- hsa-miR-3975
- hsa-miR-4668-3p
- hsa-miR-3622b-5p
- hsa-miR-548ao-5p
- hsa-miR-3663-5p
- hsa-miR-128-3p
- hsa-miR-6787-3p
- hsa-miR-548c-3p
- hsa-miR-6766-5p
- hsa-miR-4531
- hsa-miR-3128
- hsa-miR-4524a-5p
- hsa-miR-8073
- hsa-miR-548ax
- hsa-miR-6765-5p
- hsa-miR-874-3p
- hsa-miR-198
- hsa-miR-371b-3p
- hsa-miR-3926
- hsa-miR-660-3p
- hsa-miR-4642
- hsa-miR-191-5p
- hsa-miR-4524b-5p
- hsa-miR-3622b-3p
- hsa-miR-4802-3p
- hsa-miR-4465
- hsa-miR-3157-5p
- hsa-miR-2467-3p
- hsa-miR-6509-5p
- hsa-miR-5703
- hsa-miR-4802-5p
- hsa-miR-500a-5p
- hsa-miR-503-5p
- hsa-miR-335-5p
- hsa-miR-6890-3p
- hsa-miR-107
- hsa-miR-646
- hsa-miR-4485-5p
- hsa-miR-5695
- hsa-miR-6840-3p
- hsa-miR-6516-5p
- hsa-miR-6867-3p
- hsa-miR-7162-3p
- hsa-miR-4786-5p
- hsa-miR-4287
- hsa-miR-4685-3p
- hsa-miR-7846-3p
- hsa-miR-4695-3p
- hsa-miR-519d-5p
- hsa-miR-340-3p
